Organism: Caenorhabditis elegans
Source: Alliance of Genome Resources disease annotations
Evidence codes: IEA electronic annotation

Associated genes (2):
- sms-1 (Phosphatidylcholine:ceramide cholinephosphotransferase 1): implicated via orthology, IEA based on SGMS2 (Hsa), sgms2a (Dre), sgms2b (Dre)
- sms-2 (Phosphatidylcholine:ceramide cholinephosphotransferase 2): implicated via orthology, IEA based on sgms2a (Dre), sgms2b (Dre)

Disease: calvarial doughnut lesions with bone fragility
An osteochondrodysplasia that is characterized by low bone mineral density, multiple spinal and peripheral fractures beginning in childhood, and sclerotic doughnut-shaped lesions in the cranial bones.
Identifier: DOID:0080721
Synonyms: calvarial doughnut lesions-bone fragility syndrome; calvarial doughnut lesions with bone fragility with or without spondylometaphyseal dysplasia; CDL; familial doughnut lesions of skull
Parent terms: is a osteochondrodysplasia
